# protein complex oligomerization

Organism: Homo sapiens
Source: Harmonizome dataset GO Biological Process Annotations 2023
Set type: biological process
Association: gene-biological process associations from curated gene annotations
Measurement: association by literature curation

The process of creating protein oligomers, compounds composed of a small number, usually between three and ten, of component monomers; protein oligomers may be composed of different or identical monomers. Oligomers may be formed by the polymerization of a number of monomers or the depolymerization of a large protein polymer. (Gene Ontology, GO_0051259)

Genes (101):
ADCY8, ALAD, ALS2, AQP11, ATL1, ATL2, ATL3, BCL10, BEND3, BLM, BOK, C9, CALHM1, CALHM3, CARD11, CARD9, CHMP2A, CLDN1, COMP, CPSF6, CPSF7, CUTC, DNM1L, ECT2, EHD1,
EHD3, EHD4, ELAVL1, FKRP, FOXM1, FUS, G3BP2, GLRA3, GSDMD, HGSNAT, HLA-DRB1, HOMER1, IKZF4, JMJD6, KCNC1, KCNC2, KCNC3, LETM1, LRRC8A, LRRC8C, LRRC8D, MAT2A, MCU, MICU1, MS4A1,
NACC2, NINJ1, NLRC4, NLRP1, NLRP3, NLRP6, NOL3, NUDT21, OPA1, OTOL1, OXA1L, PDCD6IP, PEG10, PKD2, PNPT1, POLQ, PRF1, PRMT1, PRMT8, PXDN, PYCARD, RBMX, RNF112, RNF135, RS1,
SAMD1, SHMT2, SLC31A1, SLC9A1, SNCA, SPAST, STING1, STOML2, TIFA, TMEM120A, TMEM120B, TMEM70, TP53BP1, TRIM72, TRMT61B, TWNK, UGDH, UPB1, VSTM5, WDCP, YME1L1, ZBTB1, ZC3H12A, ZNF746, ZNF777,
ZNHIT6

Link: http://amigo.geneontology.org/amigo/term/GO_0051259
